Muscle-tendon cell
Homo sapiens, Harmonizome dataset Tabula Sapiens Gene-Cell Associations

tendon cell from muscle associated with CL_0000388 (Tabula Sapiens)

Set type: cell type
Association: gene-cell type associations by differential expression of gene across cell types
Measurement: gene expression by RNA-seq

Genes (100):
- THBS4 (thrombospondin 4)
- SCX (scleraxis bHLH transcription factor)
- PTGDS (prostaglandin D2 synthase)
- PLK5 (polo like kinase 5 (inactive))
- SCUBE1 (signal peptide, CUB domain and EGF like domain containing 1)
- FOXD1 (forkhead box D1)
- NGFR (nerve growth factor receptor)
- COL6A3 (collagen type VI alpha 3 chain)
- ASTN2 (astrotactin 2)
- BNC2 (basonuclin zinc finger protein 2)
- CILP (cartilage intermediate layer protein)
- LOXL1 (lysyl oxidase like 1)
- FN1 (fibronectin 1)
- APOD (apolipoprotein D)
- F2R (coagulation factor II thrombin receptor)
- GEM (GTP binding protein overexpressed in skeletal muscle)
- ADAM12 (ADAM metallopeptidase domain 12)
- UAP1 (UDP-N-acetylglucosamine pyrophosphorylase 1)
- ENTPD2 (ectonucleoside triphosphate diphosphohydrolase 2)
- COL6A1 (collagen type VI alpha 1 chain)
- CYP1B1 (cytochrome P450 family 1 subfamily B member 1)
- SMOC2 (SPARC related modular calcium binding 2)
- COL8A1 (collagen type VIII alpha 1 chain)
- SERPINE2 (serpin family E member 2)
- TTN (titin)
- PRPS2 (phosphoribosyl pyrophosphate synthetase 2)
- COL5A1 (collagen type V alpha 1 chain)
- CCDC80 (coiled-coil domain containing 80)
- SSC5D (scavenger receptor cysteine rich family member with 5 domains)
- TPM1 (tropomyosin 1)
- POPDC2 (popeye domain cAMP effector 2)
- ABCA3 (ATP binding cassette subfamily A member 3)
- COL1A1 (collagen type I alpha 1 chain)
- PEBP4 (phosphatidylethanolamine binding protein 4)
- MMP11 (matrix metallopeptidase 11)
- HACD1 (3-hydroxyacyl-CoA dehydratase 1)
- HSPA1B (heat shock protein family A (Hsp70) member 1B)
- HMCN2 (hemicentin 2)
- PCDH9 (protocadherin 9)
- COL5A2 (collagen type V alpha 2 chain)
- FZD8 (frizzled class receptor 8)
- NREP (neuronal regeneration related protein)
- COL6A2 (collagen type VI alpha 2 chain)
- HBA2 (hemoglobin subunit alpha 2)
- ADAMTSL5 (ADAMTS like 5)
- IGFBP6 (insulin like growth factor binding protein 6)
- SERPINE1 (serpin family E member 1)
- ABI3BP (ABI family member 3 binding protein)
- KHK (ketohexokinase)
- ADAMTSL2 (ADAMTS like 2)
- ANGPTL7 (angiopoietin like 7)
- CUBN (cubilin)
- SLC19A2 (solute carrier family 19 member 2)
- COL3A1 (collagen type III alpha 1 chain)
- CSTB (cystatin B)
- TMEM38A (transmembrane protein 38A)
- RAB11FIP3 (RAB11 family interacting protein 3)
- PDGFRL (platelet derived growth factor receptor like)
- GSTM3 (glutathione S-transferase mu 3)
- FIBIN (fin bud initiation factor homolog)
- MGARP (mitochondria localized glutamic acid rich protein)
- SLC8A1 (solute carrier family 8 member A1)
- PYGM (glycogen phosphorylase, muscle associated)
- TNNT2 (troponin T2, cardiac type)
- FBN2 (fibrillin 2)
- BAMBI (BMP and activin membrane bound inhibitor)
- MYL4 (myosin light chain 4)
- ROM1 (retinal outer segment membrane protein 1)
- FBN1 (fibrillin 1)
- GATM (glycine amidinotransferase)
- PHLDB1 (pleckstrin homology like domain family B member 1)
- CRLF1 (cytokine receptor like factor 1)
- USP53 (ubiquitin specific peptidase 53)
- MLLT11 (MLLT11 transcription factor 7 cofactor)
- SLC25A4 (solute carrier family 25 member 4)
- POPDC1 (popeye domain cAMP effector 1)
- OAF (out at first homolog)
- SPARC (secreted protein acidic and cysteine rich)
- MMP15 (matrix metallopeptidase 15)
- TXNDC5 (thioredoxin domain containing 5)
- NAV1 (neuron navigator 1)
- LIPG (lipase G, endothelial type)
- NEBL (nebulette)
- PBLD (phenazine biosynthesis like protein domain containing)
- AK4 (adenylate kinase 4)
- LAPTM4B (lysosomal protein transmembrane 4 beta)
- CRYZ (crystallin zeta)
- SPON2 (spondin 2)
- HSPA1A (heat shock protein family A (Hsp70) member 1A)
- CMBL (carboxymethylenebutenolidase homolog)
- LAMC1 (laminin subunit gamma 1)
- AKR1B1 (aldo-keto reductase family 1 member B)
- DOK4 (docking protein 4)
- CRYAB (crystallin alpha B)
- C1QTNF4 (C1q and TNF related 4)
- PFKP (phosphofructokinase, platelet)
- FLNC (filamin C)
- EMC10 (ER membrane protein complex subunit 10)
- PRICKLE1 (prickle planar cell polarity protein 1)
- IL17D (interleukin 17D)
